Compound: SUMATRIPTAN SUCCINATE
Species: Homo sapiens
Database: DSigDB
Evidence: PubChem bioassay activity

Targets (1):
- TDP1 (tyrosyl-DNA phosphodiesterase 1): Potency 4.6109 uM; Potency 5.8048 uM
